Gene set: Global developmental delay-alopecia-macrocephaly-facial dysmorphism-structural brain anomalies syndrome ORPHA:544488
Species: Homo sapiens
Database: Enrichr library Orphanet Augmented 2021
Set type: genes associated with a disease
Resource: http://www.orphadata.org/

Genes (101):
- MCM10 (minichromosome maintenance 10 replication initiation factor)
- BUB1B (BUB1 mitotic checkpoint serine/threonine kinase B)
- CCT3 (chaperonin containing TCP1 subunit 3)
- RFC3 (replication factor C subunit 3)
- DEPDC1B (DEP domain containing 1B)
- ILF2 (interleukin enhancer binding factor 2)
- NCAPG (non-SMC condensin I complex subunit G)
- CENPA (centromere protein A)
- RRM2 (ribonucleotide reductase regulatory subunit M2)
- MCM6 (minichromosome maintenance complex component 6)
- CDC25A (cell division cycle 25A)
- HASPIN (histone H3 associated protein kinase)
- FEN1 (flap structure-specific endonuclease 1)
- BUB1 (BUB1 mitotic checkpoint serine/threonine kinase)
- PPM1G (protein phosphatase, Mg2+/Mn2+ dependent 1G)
- ALYREF (Aly/REF export factor)
- TPX2 (TPX2 microtubule nucleation factor)
- MCM7 (minichromosome maintenance complex component 7)
- KIF2C (kinesin family member 2C)
- EXO1 (exonuclease 1)
- CCT2 (chaperonin containing TCP1 subunit 2)
- RFC4 (replication factor C subunit 4)
- PBK (PDZ binding kinase)
- RCC1 (regulator of chromosome condensation 1)
- DKC1 (dyskerin pseudouridine synthase 1)
- MND1 (meiotic nuclear divisions 1)
- COPS3 (COP9 signalosome subunit 3)
- CCT6A (chaperonin containing TCP1 subunit 6A)
- KPNA2 (karyopherin subunit alpha 2)
- ZWILCH (zwilch kinetochore protein)
- EME1 (essential meiotic structure-specific endonuclease 1)
- CCT7 (chaperonin containing TCP1 subunit 7)
- HMMR (hyaluronan mediated motility receptor)
- PAICS (phosphoribosylaminoimidazole carboxylase and phosphoribosylaminoimidazolesuccinocarboxamide synthase)
- CDK1 (cyclin dependent kinase 1)
- CENPN (centromere protein N)
- H2AZ1 (H2A.Z variant histone 1)
- CTPS1 (CTP synthase 1)
- CCNA2 (cyclin A2)
- CKS2 (CDC28 protein kinase regulatory subunit 2)
- CDC20 (cell division cycle 20)
- PTTG1 (PTTG1 regulator of sister chromatid separation, securin)
- RAN (RAN, member RAS oncogene family)
- GNL3 (G protein nucleolar 3)
- CENPH (centromere protein H)
- PCNA (proliferating cell nuclear antigen)
- TYMS (thymidylate synthetase)
- MCM2 (minichromosome maintenance complex component 2)
- MAD2L1 (mitotic arrest deficient 2 like 1)
- TOP2A (DNA topoisomerase II alpha)
- GINS2 (GINS complex subunit 2)
- CKS1B (CDC28 protein kinase regulatory subunit 1B)
- RUVBL1 (RuvB like AAA ATPase 1)
- CCT8 (chaperonin containing TCP1 subunit 8)
- NCAPH (non-SMC condensin I complex subunit H)
- CDCA5 (cell division cycle associated 5)
- ZWINT (ZW10 interacting kinetochore protein)
- TRIP13 (thyroid hormone receptor interactor 13)
- SKA3 (spindle and kinetochore associated complex subunit 3)
- KIF4A (kinesin family member 4A)
- PA2G4 (proliferation-associated 2G4)
- OIP5 (Opa interacting protein 5)
- SLBP (stem-loop histone mRNA binding protein)
- DNAJC9 (DnaJ heat shock protein family (Hsp40) member C9)
- C1QBP (complement C1q binding protein)
- DLGAP5 (DLG associated protein 5)
- CCT5 (chaperonin containing TCP1 subunit 5)
- DBF4 (DBF4-CDC7 kinase regulatory subunit)
- TCP1 (t-complex 1)
- YBX1 (Y-box binding protein 1)
- CCT4 (chaperonin containing TCP1 subunit 4)
- PLK4 (polo like kinase 4)
- CDC6 (cell division cycle 6)
- CCNB1 (cyclin B1)
- EZH2 (enhancer of zeste 2 polycomb repressive complex 2 subunit)
- XRCC6 (X-ray repair cross complementing 6)
- DDX21 (DExD-box helicase 21)
- ACTL6A (actin like 6A)
- TTK (TTK protein kinase)
- CDCA2 (cell division cycle associated 2)
- FBXO5 (F-box protein 5)
- HNRNPAB (heterogeneous nuclear ribonucleoprotein A/B)
- CDKN3 (cyclin dependent kinase inhibitor 3)
- ZNF367 (zinc finger protein 367)
- ORC1 (origin recognition complex subunit 1)
- RANBP1 (RAN binding protein 1)
- RRM1 (ribonucleotide reductase catalytic subunit M1)
- NUSAP1 (nucleolar and spindle associated protein 1)
- NUF2 (NUF2 component of NDC80 kinetochore complex)
- HSPD1 (heat shock protein family D (Hsp60) member 1)
- AURKA (aurora kinase A)
- UBE2T (ubiquitin conjugating enzyme E2 T)
- PPAT (phosphoribosyl pyrophosphate amidotransferase)
- NDC1 (NDC1 transmembrane nucleoporin)
- ODC1 (ornithine decarboxylase 1)
- NPM1 (nucleophosmin 1)
- CDC45 (cell division cycle 45)
- DTL (denticleless E3 ubiquitin protein ligase adapter)
- CENPU (centromere protein U)
- NOLC1 (nucleolar and coiled-body phosphoprotein 1)
- MYBL2 (MYB proto-oncogene like 2)
